Disease: holoprosencephaly 11
Species: Rattus norvegicus
Database: Alliance of Genome Resources disease annotations
Description: A holoprosencephaly that has material basis in heterozygous mutation in the CDON gene on chromosome 11q24.
Identifier: DOID:0110877
Synonyms: CDON-RELATED CONDITION; HPE11
Parent terms: is a autosomal dominant disease; is a holoprosencephaly
Evidence codes: IEA electronic annotation

Associated genes (1):
- Cdon (cell adhesion associated, oncogene regulated): implicated via orthology, IEA based on CDON (Hsa), Cdon (Mmu)
